autosomal dominant dystrophic epidermolysis bullosa
Homo sapiens, Alliance of Genome Resources disease annotations

An epidermolysis bullosa dystrophica that is characterized by recurrent blistering at the level of the lamina densa secondary to minor trauma, limited to the nails, hands, feet, knees, and elbows, and has material basis in autosomal dominant inheritance of mutation in the COL7A1 gene, which encodes a protein that assists assembly of type VII collagen.

Identifier: DOID:0080224
Synonyms: albopapuloid dominant dystrophic EB; Cockayne Touraine disease; DDEB; EBDCT; epidermolysis bullosa, Cockayne Touraine type; epidermolysis bullosa dystrophica, AD
Parent terms: is a autosomal dominant disease; is a epidermolysis bullosa dystrophica
Child terms with annotated genes: epidermolysis bullosa with congenital localized absence of skin and deformity of nails (1)
Evidence codes: IAGP association of genotype and phenotype; IEA electronic annotation

Associated genes (1):
- COL7A1 (collagen type VII alpha 1 chain): implicated, IAGP | implicated via orthology, IEA based on Col7a1 (Mmu)
